Kinase: MYLK3 (myosin light chain kinase 3)
Species: Homo sapiens
Database: KEA3, STRING library
Content: functional partners from STRING

Associated proteins (668):
CABP1, RHOC, LRRC10, ORC6, ZNF506, TMED7, CALM3, GART, HSP90AA1, GPR35, CALN1, MAPK13, ARL11, HMGCR, MYOG, CFAP251, FBXW2, ARRDC1, RAPGEF3, PTK7, EFCAB11, ARL5A, HEPHL1, SND1, EHBP1,
EFCAB7, PVALB, ZNF793, PPP2CA, GEM, OCLN, ITPR3, SYNPO2L, MYH9, FBXO16, EHD4, ACTN4, SLC2A12, RHOQ, FBXW7, DCAF15, RND1, RAB11B, PAK3, MYLK, RAD51C, RND2, KCNIP3, STAC, ARRDC4,
RRAS, MYH2, ARL15, ARL5B, RNF17, MARCKS, HOOK2, TECRL, GADD45GIP1, KCNMB1, HS2ST1, ARHGAP1, WDR86, STAMBPL1, ARPC1A, MAB21L3, MPRIP, PRKN, ARHGEF25, SMTN, HACD2, YWHAQ, KNG1, ZBTB25, ASB4,
FHOD1, ACTC1, TTN, BTBD3, CAVIN4, HSPB6, ATP2A3, MYL2, MYH1, ZBTB8A, MAP2K2, ZNF26, PNMA8B, RASD2, PPP1CB, YIPF5, HSFX1, EPS15L1, CALB1, KLHL34, CDC25A, RAP1B, TUBGCP6, ZNF382, RYR2,
PPP3CB, KLRD1, TIGD1, ASB15, ROCK2, ARL3, ERAS, TNNC1, CTTN, PDGFRB, KCNIP2, YIPF7, MYH10, CFAP69, TWF1, HSFX2, FHDC1, PPP1R12A, ARL4C, SYN3, ARL5C, SERPINB9, CDC7, ZNF665, LDB3,
GPR37L1, ARHGEF1, PPA1, RAC3, SHPRH, RERGL, RAP1A, FMN1, DNAJC27, RHOA, ECT2L, CALM1, CLTC, OTOGL, OR10K1, MYL10, TPM1, ATP2A2, ZNF716, CALB2, CA5A, SYCE2, YWHAB, MIPOL1, PRKAG3,
ARRDC3, ATP2C2, TPM4, UBLCP1, DIRAS1, GUCA1A, MYH4, MAPK4, CETN1, PXN, ZNF493, MEF2B, CLXN, SAMD14, CADM4, MYL6B, RAD54B, SLC9A4, KSR1, NOS3, CTDSPL, BTBD6, CTDSP1, RHOU, DYRK1A,
EFCAB8, MYO5C, PRKACB, PPP1R14A, EDN1, CPLANE2, PRDX4, EFCAB13, CIB3, ZNF471, TDRD6, TESC, ARL6, RND3, AGBL4, ZNF66, PPP3CC, MAPK12, RAP2B, CETN2, CLDN5, ARF4, MYF6, ZNF442, ZNF333,
NCALD, RASD1, PPP1CA, PARD6A, ACSM2B, ZNF674, SMARCA4, HPCAL1, MAP2K1, RAB4B, RCAN1, PARD6B, F10, TIMM50, RAB39B, NDUFA9, PDE6A, ARL13B, GAPDH, MYOCD, RHOBTB1, PSMB6, ARF1, OR10K2, F2RL2,
ZNF891, SYN2, PPP3R2, SLC2A8, PLEC, TRIP13, EPRS1, HSP90AB1, CACNB1, SLC2A6, ABI2, SYN1, AIF1, BTBD2, ITGA7, TNNI3, TMCC3, CAT, PLCB1, RHOV, OGFRL1, ASTN2, KRAS, YWHAG, REM1,
CDC42, HSPB2, ALB, PDP2, TNPO2, RASL10B, DYNC2I2, PRDX3, PPEF1, TDRD7, ROCK1, TDRD5, ACTA1, CTDNEP1, FBXW8, VPS35, KPNA5, RYR3, KLHL33, TRMT6, ACSM2A, RHBDL3, DSTN, ACTN2, TRDN,
RAB2A, PAWR, EZR, CIB2, MARVELD2, A1BG-AS1, HSF1, CAMKK2, ARHGEF11, PERM1, EPS15, LMOD3, RRAS2, ZNF713, MAPK3, CFL2, PPP4C, PSMC3IP, RHOT2, PPP6C, RDX, VAV2, PPP3CA, RHPN1, ACCS,
MYL12B, SRF, FRK, ARF3, CIB4, ACTB, CDC42BPA, PDLIM7, MFSD2B, TNF, GMEB1, ZNF704, ADAM32, CLTCL1, RBM20, CYSLTR1, MPV17L, SRC, NT5DC2, CDC26, PCDHA4, MAGI3, INO80, SLC25A16, ARL10,
STX10, GLUL, STX8, RAD50, SPCS3, CLHC1, ARRDC2, RPAP2, ACCSL, PRKACA, RHOT1, FBXW9, ILK, MEF2A, FBXO40, GUCY2F, MAPK1, ACTN3, PAK4, TRAF7, EYS, PPP2CB, ARL8A, ARHGAP35, RHOB,
PSMD3, RTKN, HTN1, CHP2, ARRDC5, PSMC6, CCDC180, PRKACG, MEF2C, RAB42, PDP1, MYL12A, RAP2A, GUCA1B, PPP1R3A, PPP1CC, SVIL, ARL1, FBXO24, RAD17, SPATA21, ITPR1, ZNF431, KIAA1328, YWHAH,
TAGLN, FBXW10B, CHP1, YWHAZ, TOGARAM2, CCDC122, RHOJ, MYBPC3, MAPK11, MYH15, MYL9, CLK4, ACTA2, MYH11, ATP1A4, LRGUK, F2R, SPOP, NPPA, MAP2K5, PPP5C, ADAMTSL3, MYH7, ARF5, VPS41,
MYL6, HPCA, NCS1, UNC45B, WDPCP, PAK1, RHOH, LIMK1, ACTN1, ACTG2, MYL11, RALB, CALML3, AGAP14P, TMEM212, SULT1B1, ARL14, TRIM72, TNNI1, CABP7, ARL9, NOP14, MYH13, TDRD1, HSPB3,
OCM2, ZNF562, RHOBTB2, PAK2, SPTBN1, EFCAB6, SYNRG, RALA, KCNIP1, PCDH1, PRDX2, TDRD15, MGST3, ARHGEF12, ZBTB8B, ARL17A, CTDSP2, RAD54L, CTNNAL1, USP32, RASL10A, CTCFL, REM2, DMC1, PPP5D1P,
RAD54L2, BTBD17, TPM2, PPP1R12B, ARHGAP15, CFL1, TM7SF2, PRDX1, RAB39A, RAC2, STAC3, PTPN2, IGSF3, MSN, NEO1, VCL, RASL11B, CDC25B, MYLK2, TUBA8, KLHL30, RHEBL1, RASL12, BAALC, GAPDHS,
CTDP1, HSF4, RABL2B, ZNF556, NKAP, CSRP3, ALDH2, PTPN11, ZNF814, PTPA, PPEF2, STX6, STK40, TNNT2, COL11A2, CLIP2, GRB14, TOPAZ1, MAPK7, TMEM45A, ARL4D, OBSL1, RHEB, MAPK14, VSNL1,
FSD2, SPEG, CIB1, ARL17B, CALML5, TRIM16L, HORMAD2, CABP5, SLC2A13, PRKG1, MYC, HPCAL4, DIRAS2, RPL10, RIT2, BTBD1, SPO11, RAD1, SMARCA2, TPM3, RAB4A, MRAS, RAB12, ATP2A1, ZNF383,
ARL4A, MYO15A, CDH5, CAV3, STAMBP, EFCAB9, TJP2, RHOBTB3, CLDN15, SLC2A10, MYH6, MEF2D, MYO3B, MYH3, MYL1, HMCN2, MAPK6, GAK, MYL7, VASP, RAB14, GUCA1C, RCVRN, F2RL3, MYH8,
ARL8B, FAM228B, CETN3, MUTYH, RBMS1, TNNC2, BUB1B-PAK6, RABL2A, PCDH17, MYH7B, MRPS18B, OPHN1, PTPN3, GTPBP4, MCUR1, F11R, PML, NFX1, SFN, ECI2, RASAL3, GATD1, SPRTN, RYR1, DIRAS3,
AIF1L, ATP2C1, FBXW10, CALML4, ARF6, OCM, CAMKK1, RASL11A, LMOD2, VEGFA, KLHL31, PLN, TRIM23, HRAS, LRRC2, C19orf53, TNNT1, ZNF774, GRIN1, PRKAR2B, LGSN, MYL4, GPN2, SEMA4B, MYL5,
NKX2-5, BLID, CALML6, KCNIP4, HSF2, EFCAB3, RHOD, LSMEM1, SCGN, RAB11A, ABCA9, MS4A7, DRC8, EHBP1L1, PAK5, MAPK15, COX8A, RAP2C, EEF1G, PPP3R1, MUS81, MYPN, RERG, FSIP2, PNKD,
SLC35E3, FN1, SAG, UNC45A, RAD51D, RAB25, RRAD, HORMAD1, TJP1, NCKAP1L, RGS4, TMOD4, CDC25C, CABP2, TXNIP, CALM2, CALD1, RAC1, HACD1, YWHAE, SPOPL, ARL16, MYH14, TMEM123, PPP1R14B,
RAB2B, INTU, TBC1D8B, MYL3, NRAS, AKT1, PRKCE, CABP4, CLDN2, RHOG, ATR, CTDSPL2, TCAP, RIT1, RHOF, HSPB1, CLK1, CCDC144A
